# regulation of cytokine production involved in inflammatory response

Organism: Gallus gallus
Source: Gene Ontology annotations
Aspect: biological process
Evidence codes: IEA electronic annotation; ISS sequence or structural similarity

Any process that modulates the frequency, rate or extent of cytokine production involved in inflammatory response.

Genes annotated directly (2):
- MAPK14 (mitogen-activated protein kinase 14): involved in, IEA
- NOS2 (nitric oxide synthase 2): involved in, IEA; ISS

Further genes annotated to more specific terms (23):
ZC3H12A ABCD2 JAK2 MYD88 IL17RA A0A8V0YXK2 A0A8V0XI19 CHID1 NFKB1 CATH1 CARD9 IL17RC IL17REL TLR4 ADCY7 CHRNA7 PDCD4 HIF1A HMOX1 MACIR STAT3 APPL2 TLR3

Identifier: GO:1900015
Parent terms: is a regulation of cytokine production
Regulates: regulates cytokine production involved in inflammatory response
Child terms with annotated genes: negative regulation of cytokine production involved in inflammatory response (12); positive regulation of cytokine production involved in inflammatory response (11)
